GO term: oxidoreductase activity, acting on the CH-NH group of donors, oxygen as acceptor
Species: Aspergillus nidulans FGSC A4
Database: Gene Ontology annotations
Description: Catalysis of an oxidation-reduction (redox) reaction in which a CH-NH group acts as a hydrogen or electron donor and reduces oxygen.
Identifier: GO:0016647
Parent terms: is a oxidoreductase activity, acting on the CH-NH group of donors
Child terms with annotated genes: L-pipecolate oxidase activity (3); saccharopine oxidase activity (4); fructosyl-amino acid oxidase activity (1)
Aspect: molecular function
Evidence codes: IEA electronic annotation

Genes annotated directly: enables, IEA (9):
ANIA_10768, ANIA_08123, ANIA_02786, ANIA_08446, ANIA_08657, ANIA_04975, ANIA_03870, ANIA_06647, ANIA_08982
